reflex
Homo sapiens, Harmonizome dataset GO Biological Process Annotations 2015

An automatic response to a stimulus beginning with a nerve impulse from a receptor and ending with the action of an effector such as a gland or a muscle. Signaling never reaches a level of consciousness. (Gene Ontology, GO_0060004)

Link: http://amigo.geneontology.org/amigo/term/GO:0060004
Set type: biological process

Genes (19):
HPN CACNA1A FOXP2 SHANK1 ASCL1 ALDH1A3 TMC2 ADRA1A SATB1 USP46 TMC1 GLRB GLRA1 NR4A3 NPNT SLITRK6 GJA1 AFG3L2 DRD3
